# cellular response to interleukin-11 (GO:0071348)

Organism: Homo sapiens
Source: miEAA, GO Annotations indirect mature

microRNAs (3):
hsa-miR-32-5p hsa-miR-124-3p hsa-miR-25-3p
